GO term: ADP-D-ribose binding
Species: Rattus norvegicus
Database: Gene Ontology annotations
Description: Binding to ADP-D-ribose, an ADP-aldose having ribose as the aldose fragment.
Identifier: GO:0072570
Parent terms: is a anion binding; is a carbohydrate derivative binding; is a nucleoside phosphate binding; is a heterocyclic compound binding
Child terms with annotated genes: mono-ADP-D-ribose binding (1)
Aspect: molecular function
Evidence codes: IEA electronic annotation; ISO sequence orthology

Genes annotated directly (2):
- Parp9 (poly (ADP-ribose) polymerase family, member 9): enables, IEA; ISO
- Macroh2a1 (macroH2A.1 histone): enables, ISO

Further genes annotated to more specific terms (1):
Trpm2
